# ZNF34 (zinc finger protein 34)

Organism: Homo sapiens
Source: DoRothEA, low-confidence levels D and E
Confidence scale: A (highest, curated) to E (lowest, predicted from motifs or co-expression)

Confidence E, positive mode of regulation (228):
AAMDC, ACBD4, ADD1, AIP, AKT3, ALKBH1, AMPD3, AMZ2, ANAPC16, ANKS3, APBB1, ARHGAP10, ARHGEF17, ARHGEF25, ARL3, ARL6IP4, ASMTL, BRD3OS, C16orf86, C22orf39, CACNB1, CAMLG, CBX7, CCNB1IP1, CDADC1,
CDIPT, CDK9, CDKN1B, CEP68, CERS5, CFAP36, CLN5, CLPB, COMMD6, COPG1, CRAMP1, CRTAP, CRTC3, CRY2, CRYZL1, CSNK1E, CTSB, CTSF, CZIB, DCP1B, DHCR7, DHRS12, DIPK1B, DNAJC18, DPH7,
DTX3, EFEMP2, EFHD1, EID2B, EIF3F, EIF3G, EIF3H, EIF3L, EIF4ENIF1, EMD, ENKD1, ENO2, EPC1, ERCC5, EVC2, EZH1, FAHD2B, FBXO31, FBXW4, FCGR2A, FKBP8, FLT3LG, FMC1, FXYD1, GPRASP1,
GRIK5, GTF2IRD2B, H2AJ, H2AZ2, HABP4, HAND2, HELQ, HID1, HRC, IL11RA, ILKAP, ING1, INPP5A, ISCU, KANK2, KAT8, KIAA0753, KLHDC1, LAMA5, LAMB2, LGI4, LIMS2, LRCH1, LRCH2, MAF1,
MAGI2, MAML1, MAP3K3, MAP7D3, MAST2, MECP2, MICA, MOB2, MRPS21, MUTYH, NACA, NACAD, NEGR1, NEK9, NENF, NFATC4, NGDN, NPIPA3, NPR2, NR2F2, NT5C3B, NUMBL, P4HB, PARL, PARP6,
PCBP4, PCNP, PDE1A, PFDN5, PHF1, PHF2, PIWIL4, PKD2, PLCG1, POLR3GL, POU6F1, PPIF, PPP1R3F, PRKRA, PRPF3, PRRT1, RAB11FIP3, RADIL, RBM47, RGS11, RNF180, RNF5, RPL14, RPL15, RPL19,
RPL22, RPL29, RPL37, RPL4, RPS11, RPS25, RPS27, RRAGB, RRAS, SARNP, SCAMP2, SCMH1, SGF29, SLC25A38, SMAD9, SNRPN, SOBP, SORBS3, SPATA6, SPRY2, SSBP2, ST6GALNAC6, STMN4, TAF3, TARS3,
TCEA2, TCEAL1, TERF2IP, THAP7, THOC1, THYN1, TIMM9, TMEM240, TMEM50B, TMEM8B, TMOD2, TNFSF12, TNS2, TOMM7, TRPC1, TRPV4, TSC22D1, TSPYL2, TTF1, TUBG2, TULP3, UIMC1, USP13, UVRAG, VAMP2,
VDAC1, VPS72, WNT6, XPA, YY1AP1, ZBTB4, ZC3H10, ZCWPW1, ZFAND1, ZFP2, ZFP28, ZNF133, ZNF16, ZNF25, ZNF250, ZNF251, ZNF32, ZNF343, ZNF358, ZNF394, ZNF438, ZNF487, ZNF496, ZNF615, ZNF7,
ZRSR2, ZSCAN18, ZSCAN21
